microRNA set: RP11-399K21.11
Species: Homo sapiens
Database: miEAA, NPInter mature

microRNAs (7):
- hsa-miR-130a-3p
- hsa-miR-23a-3p
- hsa-miR-23b-3p
- hsa-miR-23c
- hsa-miR-342-3p
- hsa-miR-384
- hsa-miR-410-3p
